aminomethyltransferase activity
Nakaseomyces glabratus CBS 138, Gene Ontology annotations

Catalysis of the reaction: N(6)-[(R)-S(8)-aminomethyldihydrolipoyl]-L-lysyl-[protein] + (6S)-5,6,7,8-tetrahydrofolate = N(6)-[(R)-dihydrolipoyl]-L-lysyl-[protein] + (6R)-5,10-methylene-5,6,7,8-tetrahydrofolate + NH4+.

Identifier: GO:0004047
Parent terms: is a hydroxymethyl-, formyl- and related transferase activity
Aspect: molecular function
Evidence codes: IEA electronic annotation

Genes annotated directly (1):
- GCV1 (glycine decarboxylase subunit T): enables, IEA
